# Waardenburg syndrome type 2E

Organism: Homo sapiens
Source: Rat Genome Database disease ontology annotations
Evidence codes: EXP inferred from experiment; IAGP association of genotype and phenotype

A Waardenburg syndrome characterized by pigmentary abnormalities of the hair, skin, and eyes, congenital sensorineural hearing loss, and absence of lateral displacement of the inner canthus of each eye that has material basis in heterozygous mutations in the SOX10 gene on chromosome 22q13.

Genes annotated directly (2):
- MITF (melanocyte inducing transcription factor): EXP from CTD PMID:9158138
- SOX10 (SRY-box transcription factor 10): EXP from CTD; IAGP from OMIM; IAGP PMID:21965087; 1 more

Identifier: DOID:0110956
Synonyms: hypogonadotropic hypogonadism with anosmia and deafness, with or without hypopigmentation; Waardenburg Syndrome Type 2E, With Neurologic Involvement; Waardenburg syndrome type 2E, with or without neurologic involvement; Waardenburg Syndrome Type 2E, Without Neurologic Involvement; Waardenburg syndrome type IIE; WS2E
Parent terms: is a Waardenburg Syndrome Type 2
